# Pitx3 (paired-like homeodomain transcription factor 3)

Organism: Mus musculus
Source: RegNetwork

Targets (3):
Bdnf, Th, Sox15
